Relations of Homo sapiens GMFB in curated interaction databases, through Pathway Commons

GMFB interacts with ACADL (BioGRID) [PMID 33961781]; ACTB (BioGRID) [PMID 35271311]; ACTG1 (BioGRID) [PMID 35271311]; ALAD (BioGRID) [PMID 33961781]; CAPZB (BioGRID) [PMID 35271311]; CARM1 (BioGRID) [PMID 33961781]; CASP4 (BioGRID) [PMID 35831314]; CLPP (BioGRID) [PMID 35831314]; CSNK2A1 (HPRD) [PMID 9030586]; DPF2 (BioGRID) [PMID 28533407]; ELAVL1 (BioGRID) [PMID 19322201]; GMFG (BioGRID) [PMID 33961781]; GRB2 (IntAct) [PMID 12577067]; HNRNPH2 (BioGRID) [PMID 26344197]; HSPA1A (BioGRID) [PMID 33961781]; HSPA1B (BioGRID) [PMID 33961781]; HSPA7 (BioGRID) [PMID 33961781]; IKBKE (IntAct) [PMID 17353931]; MAPK1 (HPRD) [PMID 8639570]; MAPK14 (BioGRID/HPRD) [PMID 8798479]; MAPK3 (BioGRID/HPRD) [PMID 8639570]; MEAK7 (BioGRID) [PMID 26344197]; NUP50 (BioGRID) [PMID 26344197]; PFDN6 (BioGRID) [PMID 26344197]; PRKACA (HPRD) [PMID 9030586].
GMFB interacts with PRKCA (HPRD) [PMID 9030586]; RAB3GAP1 (BioGRID) [PMID 33961781]; RPS6KA1 (HPRD) [PMID 9030586]; RRM2B (BioGRID) [PMID 33961781]; SETD3 (BioGRID) [PMID 26344197]; TARDBP (BioGRID) [PMID 26344197]; TAX1BP1 (BioGRID) [PMID 33545068]; TRAF6 (IntAct) [PMID 17353931]; TRIM67 (BioGRID) [PMID 36215168]; TUBB8 (BioGRID) [PMID 33961781].